tertiary granule
Macaca mulatta, Gene Ontology annotations

A secretory granule that contains cathepsin and gelatinase and is readily exocytosed upon cell activation; found primarily in mature neutrophil cells.

Identifier: GO:0070820
Synonyms: gelatinase granule
Parent terms: is a secretory granule
Child terms with annotated genes: tertiary granule membrane (6); ficolin-1-rich granule membrane (3)
Aspect: cellular component
Evidence codes: IEA electronic annotation

Genes annotated directly: located in, IEA (4):
- ADAM8 (ADAM metallopeptidase domain 8)
- STX7 (syntaxin 7)
- STXBP2 (syntaxin binding protein 2)
- STXBP3 (syntaxin binding protein 3)

Further genes annotated to more specific terms (8):
ITGAD LAMP1 LAMP2 SIGLEC5 SLC11A1 SNAP23 SNAP25 VAMP1
